Inh L1-6 Lamp5 Nes (id:297)
Homo sapiens, Enrichr library HuBMAP ASCT plus B augmented w RNAseq Coexpression

Set type: marker genes of a cell type
Resource: https://hubmapconsortium.github.io/ccf-asct-reporter/

Genes (103):
- ERBB4 (erb-b2 receptor tyrosine kinase 4)
- MAP1B (microtubule associated protein 1B)
- PCDH17 (protocadherin 17)
- PTPRD (protein tyrosine phosphatase receptor type D)
- PCDH7 (protocadherin 7)
- DPYSL3 (dihydropyrimidinase like 3)
- NCKAP1 (NCK associated protein 1)
- EPHA3 (EPH receptor A3)
- MAPK10 (mitogen-activated protein kinase 10)
- PDE1C (phosphodiesterase 1C)
- ENOX1 (ecto-NOX disulfide-thiol exchanger 1)
- TTLL7 (tubulin tyrosine ligase like 7)
- UNC5C (unc-5 netrin receptor C)
- SCHIP1 (schwannomin interacting protein 1)
- TMEM47 (transmembrane protein 47)
- TRAM1L1 (translocation associated membrane protein 1 like 1)
- FAT3 (FAT atypical cadherin 3)
- EYA4 (EYA transcriptional coactivator and phosphatase 4)
- ADGRL2 (adhesion G protein-coupled receptor L2)
- ZFHX4 (zinc finger homeobox 4)
- FERMT2 (FERM domain containing kindlin 2)
- PRKG1 (protein kinase cGMP-dependent 1)
- SLC6A15 (solute carrier family 6 member 15)
- LIMCH1 (LIM and calponin homology domains 1)
- RBMS3 (RNA binding motif single stranded interacting protein 3)
- PFN2 (profilin 2)
- PRKAA2 (protein kinase AMP-activated catalytic subunit alpha 2)
- ANK2 (ankyrin 2)
- GLI3 (GLI family zinc finger 3)
- DCLK1 (doublecortin like kinase 1)
- EDIL3 (EGF like and discoidin domains 3)
- LRCH2 (leucine rich repeats and calponin homology domain containing 2)
- MARK1 (microtubule affinity regulating kinase 1)
- ROBO1 (roundabout guidance receptor 1)
- FBXL7 (F-box and leucine rich repeat protein 7)
- LRRC49 (leucine rich repeat containing 49)
- NLGN1 (neuroligin 1)
- PYGO1 (pygopus family PHD finger 1)
- PPFIA2 (PPFI scaffold protein A2)
- RNF150 (ring finger protein 150)
- EPHA7 (EPH receptor A7)
- PTN (pleiotrophin)
- MAP2 (microtubule associated protein 2)
- FAM171B (family with sequence similarity 171 member B)
- TRIM2 (tripartite motif containing 2)
- CSRNP3 (cysteine and serine rich nuclear protein 3)
- PDE10A (phosphodiesterase 10A)
- LRFN5 (leucine rich repeat and fibronectin type III domain containing 5)
- TEAD1 (TEA domain transcription factor 1)
- TENM3 (teneurin transmembrane protein 3)
- LIFR (LIF receptor subunit alpha)
- ADGRL3 (adhesion G protein-coupled receptor L3)
- PRKD1 (protein kinase D1)
- FIGN (fidgetin, microtubule severing factor)
- CACNA2D1 (calcium voltage-gated channel auxiliary subunit alpha2delta 1)
- IFT81 (intraflagellar transport 81)
- ZNF462 (zinc finger protein 462)
- KCNT2 (potassium sodium-activated channel subfamily T member 2)
- LARP6 (La ribonucleoprotein 6, translational regulator)
- BOC (BOC cell adhesion associated, oncogene regulated)
- PTPRG (protein tyrosine phosphatase receptor type G)
- NR2F1 (nuclear receptor subfamily 2 group F member 1)
- PRICKLE2 (prickle planar cell polarity protein 2)
- FAT4 (FAT atypical cadherin 4)
- GUCY1A2 (guanylate cyclase 1 soluble subunit alpha 2)
- CPE (carboxypeptidase E)
- PRRX1 (paired related homeobox 1)
- FAM13C (family with sequence similarity 13 member C)
- PDZRN3 (PDZ domain containing ring finger 3)
- TUSC3 (tumor suppressor candidate 3)
- ENAH (ENAH actin regulator)
- FMN2 (formin 2)
- GLRB (glycine receptor beta)
- TMEFF2 (transmembrane protein with EGF like and two follistatin like domains 2)
- GPC6 (glypican 6)
- ATRNL1 (attractin like 1)
- ROBO2 (roundabout guidance receptor 2)
- NOVA1 (NOVA alternative splicing regulator 1)
- NPAS3 (neuronal PAS domain protein 3)
- HSPA12A (heat shock protein family A (Hsp70) member 12A)
- IGFBP5 (insulin like growth factor binding protein 5)
- SLIT2 (slit guidance ligand 2)
- MMP16 (matrix metallopeptidase 16)
- DCLK2 (doublecortin like kinase 2)
- FHOD3 (formin homology 2 domain containing 3)
- NTNG1 (netrin G1)
- LRP1B (LDL receptor related protein 1B)
- PCDH18 (protocadherin 18)
- MPDZ (multiple PDZ domain crumbs cell polarity complex component)
- ANTXR1 (ANTXR cell adhesion molecule 1)
- CDH2 (cadherin 2)
- CDR1 (cerebellar degeneration related 1)
- RASSF8 (Ras association domain family member 8)
- KIAA1549L (KIAA1549 like)
- SEMA6D (semaphorin 6D)
- CAP2 (cyclase associated actin cytoskeleton regulatory protein 2)
- DZIP1 (DAZ interacting zinc finger protein 1)
- NFIB (nuclear factor I B)
- EDNRA (endothelin receptor type A)
- EML1 (EMAP like 1)
- EPHA5 (EPH receptor A5)
- ARNT2 (aryl hydrocarbon receptor nuclear translocator 2)
- ID4 (inhibitor of DNA binding 4)
